Organism: Homo sapiens
Source: Harmonizome dataset Pathway Commons Protein-Protein Interactions
Set type: interacting protein
Association: protein-protein associations from low-throughput or high-throughput protein-protein interaction data
Measurement: association by data aggregation

Genes (35):
- LSM6 (LSM6 homolog, U6 small nuclear RNA and mRNA degradation associated)
- DLG3 (discs large MAGUK scaffold protein 3)
- MYH2 (myosin heavy chain 2)
- EPS15 (epidermal growth factor receptor pathway substrate 15)
- LSM2 (LSM2 homolog, U6 small nuclear RNA and mRNA degradation associated)
- YWHAG (tyrosine 3-monooxygenase/tryptophan 5-monooxygenase activation protein gamma)
- PGAM2 (phosphoglycerate mutase 2)
- RNF40 (ring finger protein 40)
- LGALS7B (galectin 7B)
- LSM4 (LSM4 homolog, U6 small nuclear RNA and mRNA degradation associated)
- SELENBP1 (selenium binding protein 1)
- KRT31 (keratin 31)
- PRPF4 (pre-mRNA splicing tri-snRNP complex factor PRPF4)
- KRT85 (keratin 85)
- PLEKHB2 (pleckstrin homology domain containing B2)
- PRPF3 (pre-mRNA processing factor 3)
- CSTF1 (cleavage stimulation factor subunit 1)
- USP15 (ubiquitin specific peptidase 15)
- PRPF31 (pre-mRNA processing factor 31)
- TUT1 (terminal uridylyl transferase 1, U6 snRNA-specific)
- PSMD11 (proteasome 26S subunit, non-ATPase 11)
- NAA38 (N-alpha-acetyltransferase 38, NatC auxiliary subunit)
- ALDOA (aldolase, fructose-bisphosphate A)
- ADSL (adenylosuccinate lyase)
- PPIH (peptidylprolyl isomerase H)
- FABP4 (fatty acid binding protein 4)
- KRT33B (keratin 33B)
- GRB2 (growth factor receptor bound protein 2)
- MYH4 (myosin heavy chain 4)
- KRT81 (keratin 81)
- VSIG8 (V-set and immunoglobulin domain containing 8)
- LRRC15 (leucine rich repeat containing 15)
- MEPCE (methylphosphate capping enzyme)
- CKB (creatine kinase B)
- CALML3 (calmodulin like 3)

Gene list: KRT34
keratin 34, type I. The protein encoded by this gene is a member of the keratin gene family. As a type I hair keratin, it is an acidic protein which heterodimerizes with type II keratins to form hair and nails. The type I hair keratins are clustered in a region of chromosome 17q12-q21 and have the same direction of transcription. [provided by RefSeq, Jul 2008] (NCBI Entrez Gene Database, 3885)
Link: http://www.ncbi.nlm.nih.gov/gene/3885
